Organism: Mus musculus
Source: Alliance of Genome Resources disease annotations
Evidence codes: IEA electronic annotation

Associated genes (1):
- Apc (APC, WNT signaling pathway regulator): implicated via orthology, IEA based on APC (Hsa)

Further genes annotated to more specific terms (2):
- Braf (B-Raf proto-oncogene, serine/threonine kinase)
- Src (src proto-oncogene, non-receptor tyrosine kinase)

Disease: acinar cell carcinoma
A carcinoma that has material basis in abnormally proliferating cells, derives from spindle cells and/or derives from giant cells.
Identifier: DOID:3025
Synonyms: acinar carcinoma; acinar carcinomas; acinar cell adenocarcinoma; Acinar Cell Adenocarcinomas; Acinar Cell Carcinomas; Acinic Cell Adenocarcinoma
Parent terms: is a adenocarcinoma; is a malignant cystadenoma
Child terms with annotated genes: pancreatic acinar cell adenocarcinoma (2)
